Hsf2 (heat shock factor 2)
Mus musculus, TransmiR v3, ChIP-seq

Level 1: binding at a predicted promoter (1):
- mmu-mir-101c

Level 2: binding at a promoter supported by high-throughput data (2):
- mmu-mir-207
- mmu-mir-7682
